Organism: Homo sapiens
Source: Harmonizome dataset PFOCR Pathway Figure Associations 2023
Set type: pathway

Genes (7):
E2F2, E2F1, CDK4, MDM2, E2F3, ATM, ATR

Gene set: PMC312742__F9
Role of E2F1 in the DNA damage response (Pathway Figure Optical Character Recognition, )
Study: PMC312742
Link: https://pfocr.wikipathways.org/figures/PMC312742__F9.html
